Relations of Homo sapiens ATP11AUN in MSigDB transcription factor motif sets, through Pathway Commons

ATP11AUN has its expression controlled by CUX1; DBP; HNF1A.